ADP binding
Candidozyma auris, Gene Ontology annotations

Binding to ADP, adenosine 5'-diphosphate.

Identifier: GO:0043531
Synonyms: adenosine 5'-diphosphate binding; adenosine diphosphate binding
Parent terms: is a adenyl ribonucleotide binding; is a anion binding
Aspect: molecular function
Evidence codes: IEA electronic annotation

Genes annotated directly (2):
- B9J08_003658: enables, IEA
- B9J08_003508: enables, IEA
